Set: Perichromatin fibrils
Species: Homo sapiens
Database: Enrichr library Jensen COMPARTMENTS
Set type: proteins located in a subcellular compartment
Resource: http://compartments.jensenlab.org/

Genes (28):
CASC3 CBS CBX5 CLOCK COIL CPSF6 EIF4A3 HNRNPM HSPB1 HSPB2-C11orf52 HSPB3 ITGA2 KRIT1 MAGOH MAGOHB PABPN1 POU5F1 RBM10 RBM5 SAFB SNRPA SNRPE SRSF1 SRSF2 TAF9
TARDBP TIMM50 TRIM24
